Gene set: venom
Species: Homo sapiens
Database: Harmonizome dataset GeneRIF Biological Term Annotations
Description: Poisonous matter normally secreted by some animals (as snakes, scorpions, or bees) and transmitted to prey or an enemy chiefly by biting or stinging; broadly: material that is poisonous. (BRENDA Tissue and Enzyme Source Ontology, BTO_0001439)
Set type: biological term
Association: gene-biological term associations from literature-supported statements describing functions of genes
Measurement: association by literature curation

Genes (31):
AGT, APP, BAX, BCL2, CASP3, CDKN1A, CFB, CLEC1B, CTLA4, F10, F2, F7, FAS, FASLG, FGF2, FLT1, HLA-DQA1, HLA-DQB1, HLA-DRB1, HYAL1, ITGA2, ITGA5, ITGAV, ITGB1, KCNA3,
SCN9A, TNFRSF8, TPSAB1, VHL, VTN, VWF
